Gene set: PMC9509360-41419 2022 5262 MOESM6 ESM.xlsx-FIG Supp 2A - hBMSC diff-UP
Species: Homo sapiens
Database: Enrichr library Rummagene signatures
Study: PMC9509360
Set type: gene sets mined from supplementary tables of open-access papers
Resource: https://rummagene.com/

Labelled up (150):
CITED4, TLR2, TRABD2B, ZHX3, THEMIS2, FKBP5, RELB, PLXNA2, AOX1, ISG15, SP110, GCLC, ARHGEF28, PLSCR1, NAV2, AFAP1L1, KIAA0040, ADPRHL1, OASL, IFIT3, DUSP1, ERRFI1, OMD, SAMHD1, PF4,
TMEM184A, IFI27, GADD45B, PRELP, TNS4, CORIN, SLC7A2, SEC14L2, OAS3, IGFBP2, MYOT, BMP6, RGCC, PAX9, PYGB, CCL20, IFIT1B, IL34, OAS1, HCK, DIXDC1, PF4V1, MEFV, IKZF2, TYMP,
SLC16A12, HCN2, TRNP1, UCN2, GLUL, SAA1, PMAIP1, PTGER2, MCTP1, NFKBIA, OSBPL5, INSC, MT2A, BCAR3, NPAS2, APOL2, SHISA9, ANKRD1, OLAH, PER1, PRR15, CXCL1, MX2, ETS1, H2AJ,
CIDEC, FAM167A, TSC22D3, CX3CL1, CCN4, FBN2, CPM, NPTX1, LAMP5, TIMP4, CYP7B1, NEBL, BST2, APOD, CXCL2, TIPE3, GMPR, IFI35, MT1X, APOL1, TMEM255B, ARHGEF18, CADM3, OAS2, IFIT2,
MX1, PARP12, RSAD2, IFIT1, CYP19A1, IRF7, EMP1, CALCOCO2, BIRC3, ABLIM2, FSTL3, CNR1, NR2F1, CHST2, SAA2, CMPK2, TRIM14, HIP1R, ENC1, CXCL6, GLDN, COMP, TMEM164, C5AR1, FPR1,
ICAM1, UPP1, IFI27L1, COL8A1, CAMK2N1, CXCL3, APCDD1, IL18, ALPL, ITGA5, ZBTB16, ADRA1B, IRS2, HERC6, B3GNT5, CXCL5, GFPT2, IFI27L2, NRCAM, CRLF1, ZFP36, DUSP5, MGLL, PCDH9, ARRDC2
